Organism: Mus musculus (genes given as human orthologs)
Source: ChEA3, literature ChIP-seq library
Content: genes bound by the factor in one published ChIP-seq study

Putative targets (2703):
A4GALT, AAMP, AARSD1, AASDHPPT, AATF, ABCA2, ABCB4, ABCB8, ABCE1, ABCF2, ABHD10, ABHD5, ABHD8, ABL1, ABRA, ABTB2, ACAD8, ACADL, ACADS, ACADSB, ACAT1, ACBD3, ACBD6, ACER3, ACLY,
ACO1, ACOT2, ACOT6, ACOX1, ACP6, ACTB, ACTG1, ACTN4, ACTR1A, ACTR5, ACTR8, ADA, ADAM15, ADAM19, ADAMTSL1, ADAR, ADARB1, ADCK2, ADCK5, ADCY7, ADGRE5, ADH5, ADI1, ADPGK, ADPRH,
ADSL, AEN, AFG1L, AFG3L1P, AFG3L2, AGA, AGBL3, AGFG1, AGFG2, AGGF1, AGL, AGO2, AGPAT2, AGPS, AHCTF1, AHCY, AHCYL1, AHNAK, AHSA1, AIG1, AJUBA, AK2, AK3, AKAP8L, AKAP9,
AKT1, AKT1S1, AKTIP, ALAS1, ALDH16A1, ALDH3A2, ALDH5A1, ALG1, ALG10B, ALG6, ALG8, ALG9, ALKBH5, ALPK3, AMFR, AMIGO1, ANAPC1, ANAPC11, ANAPC4, ANAPC5, ANGEL2, ANKRD11, ANKRD13D, ANKRD26, ANKRD27,
ANKRD28, ANKRD34A, ANKRD39, ANKRD40, ANKRD46, ANKRD52, ANKRD54, ANKRD6, ANKS3, ANP32E, ANXA7, AP2A2, AP4B1, AP4S1, APBB1, APC, APEX2, API5, APLP1, APOC1, APPBP2, APPL1, ARC, ARCN1, ARF1,
ARF4, ARF5, ARF6, ARFGAP1, ARFIP2, ARFRP1, ARHGAP12, ARHGAP17, ARHGAP35, ARHGAP8, ARHGDIA, ARHGEF18, ARID1A, ARID4B, ARIH2, ARL10, ARL2, ARL5A, ARL6IP1, ARL6IP4, ARL6IP6, ARL8A, ARL8B, ARMC1, ARPC1A,
ARPC2, ARPC5L, ARPP19, ARRDC1, ARRDC2, ARV1, AS3MT, ASAP1, ASB13, ASB3, ASB6, ASF1A, ASF1B, ASIC3, ASNS, ASPH, ATAD1, ATAD2, ATAD3A, ATAD5, ATF1, ATF2, ATF4, ATG16L1, ATG4C,
ATIC, ATL2, ATN1, ATOX1, ATP11B, ATP13A1, ATP1B3, ATP2A2, ATP5F1A, ATP5F1B, ATP5F1C, ATP5F1D, ATP5F1E, ATP5MC2, ATP5MF, ATP5MG, ATP5MK, ATP6V0A2, ATP6V0B, ATP6V0E1, ATP6V0E2, ATP6V1C1, ATP6V1G1, ATP9B, ATPAF2,
ATRN, ATRX, ATXN10, ATXN2L, ATXN7, AUH, AUP1, AURKB, AVEN, AXIN1, AZI2, B3GALNT1, B3GALNT2, B3GALT4, B3GALT6, B3GLCT, B4GALNT3, B4GALNT4, B4GALT1, B4GALT2, B4GALT4, B4GALT6, B9D1, BAG1, BAG2,
BAG3, BAG4, BAG5, BAK1, BAP1, BAX, BAZ1B, BBS2, BBS5, BBS7, BBX, BCAM, BCAS2, BCAS3, BCL2L1, BCL7B, BCL7C, BCLAF1, BFSP1, BICD1, BICD2, BID, BIK, BIRC3, BIRC6,
BLM, BLOC1S1, BLOC1S4, BLVRA, BMP8B, BNIP2, BNIP3L, BOC, BOK, BOLL, BPHL, BPNT2, BPTF, BRCA2, BRD1, BRD2, BRD7, BRD8, BRF1, BRI3, BRI3BP, BRMS1L, BRPF3, BRWD1, BTAF1,
BTBD6, BTBD7, BTF3, BTG3, BTRC, BUB1, BUB3, BUD13, BUD31, C12orf57, C14orf39, C1GALT1C1, C1QBP, C1QL1, C1RL, CABLES2, CACYBP, CADPS, CALM1, CALR, CAMSAP2, CANX, CAPN10, CAPN2, CAPN7,
CAPNS1, CAPRIN1, CARF, CARM1, CASD1, CASP2, CASP6, CASP8, CBFA2T2, CBFB, CBLL1, CBR3, CBS, CBX1, CBX2, CBX3, CBX5, CBX6, CBX7, CC2D1B, CCAR1, CCDC106, CCDC117, CCDC124, CCDC34,
CCDC50, CCDC83, CCDC86, CCM2, CCNA2, CCNB2, CCNE2, CCNI, CCNJL, CCNL1, CCNT2, CCNY, CCS, CCT4, CCT5, CCT6A, CCT7, CCT8, CD164, CD320, CD63, CD81, CDADC1, CDAN1, CDC25A,
CDC27, CDC42, CDC42SE2, CDC50B, CDCA7, CDCA7L, CDCP1, CDH3, CDK2AP1, CDK2AP2, CDK4, CDK7, CDK9, CDKL3, CDKN1C, CDKN2B, CDR2L, CDS2, CDV3, CDX1, CEBPB, CEBPE, CEBPG, CELF1, CENPC,
CENPH, CENPS, CEP112, CEP120, CEP41, CEP57, CEP63, CEP68, CEP72, CEP95, CEPT1, CERK, CERKL, CERS1, CERS2, CERS5, CFAP20, CFAP36, CFDP1, CFL1, CFL2, CGGBP1, CGRRF1, CHCHD4, CHCHD6,
CHD6, CHD9, CHGB, CHIC2, CHMP3, CHMP4B, CHORDC1, CHRAC1, CHRNA7, CHST10, CHST14, CHUK, CIAPIN1, CIB1, CIMAP1A, CISD1, CISD2, CKAP2L, CKLF, CKS1B, CKS2, CLASRP, CLCN7, CLDN3, CLDN4,
CLEC14A, CLINT1, CLIP1, CLIP4, CLK1, CLK3, CLK4, CLN5, CLN6, CLPP, CLPTM1, CLPX, CLSPN, CLSTN1, CLTC, CMAS, CMTM3, CMTM4, CMTM7, CNBP, CNDP2, CNIH1, CNNM1, CNNM3, CNOT3,
CNOT4, CNOT6, CNOT7, CNOT9, CNPY2, CNPY3, COA3, COASY, COBL, COG8, COLGALT1, COMMD1, COMMD7, COMMD8, COMT, COMTD1, COPB1, COPG2, COPS2, COPS4, COPS7A, COPS7B, COPS8, COPZ1, COQ2,
COQ3, CORO1B, CORO7, COX18, COX5A, COX5B, COX6C, COX7A1, COX7C, COX8A, COXFA4, CPEB1, CPNE1, CPSF1, CPSF2, CPSF6, CPT2, CRACR2B, CREBBP, CREBZF, CRIPTO, CRK, CRMP1, CROT, CRTAC1,
CRTAP, CRTC2, CRTC3, CRY1, CRYL1, CRYZL1, CSE1L, CSNK1D, CSNK2A2, CSNK2B, CSTB, CSTF1, CTBP1, CTBS, CTCF, CTDSP1, CTF1, CTNNAL1, CTPS1, CTPS2, CTSA, CTSB, CTSL, CTSZ, CTTN,
CUEDC1, CUEDC2, CUL1, CUL3, CUL4A, CUL5, CUL7, CYB5D2, CYB5R2, CYBA, CYFIP2, CYLD, CYP2R1, CYP7B1, CYTH2, D2HGDH, DAG1, DARS1, DARS2, DAZAP1, DAZAP2, DAZL, DCAF1, DCAF10, DCAF8,
DCBLD2, DCLK2, DCP1B, DCSTAMP, DDAH1, DDB1, DDB2, DDI2, DDOST, DDX1, DDX11, DDX17, DDX20, DDX21, DDX24, DDX27, DDX28, DDX39A, DDX4, DDX42, DDX5, DDX50, DDX54, DDX56, DDX59,
DDX6, DEF8, DEGS1, DEK, DENND1A, DENND2A, DENND4C, DENR, DERA, DERL1, DET1, DEXI, DFFB, DGAT1, DGCR2, DGCR8, DGKE, DGKQ, DHDH, DHFR, DHPS, DHX15, DHX32, DHX35, DHX9,
DICER1, DIDO1, DIP2A, DIP2C, DIS3, DIXDC1, DLAT, DLD, DLEU7, DLST, DMRT1, DMTF1, DMWD, DNAAF5, DNAJA2, DNAJB1, DNAJB3P, DNAJB4, DNAJB6, DNAJB9, DNAJC11, DNAJC18, DNAJC19, DNAJC2, DNAJC8,
DND1, DNM1L, DNMT3A, DNTTIP1, DOLK, DPH3, DPH7, DPM2, DPP8, DPY19L4, DRC4, DRG1, DSCR8, DSE, DSTN, DSTYK, DTD1, DTL, DTWD2, DTX3, DUS4L, DUSP11, DUSP16, DUSP19, DUSP7,
DVL2, DYM, DYNC1H1, DYNC1LI2, DYNC2I1, DYNC2LI1, DYNLL2, DYNLRB1, E2F4, E2F5, E4F1, EAF1, EBNA1BP2, EBPL, ECE2, ECHDC2, ECHDC3, ECI1, ECI2, EDC4, EEA1, EEF1A1, EEF1D, EEF1E1, EEF2,
EEFSEC, EFEMP2, EFNA4, EFS, EHHADH, EHMT1, EID1, EID2, EIF1, EIF2AK4, EIF2B5, EIF2S1, EIF2S2, EIF3A, EIF3B, EIF3E, EIF3I, EIF3J, EIF3M, EIF4A2, EIF4A3, EIF4E, EIF4E2, EIF4ENIF1, EIF4G1,
EIF4G2, EIF4H, EIF5A, EIF5B, ELAVL1, ELAVL2, ELL, ELMO3, ELOA, ELOVL4, ELOVL7, ELP1, ELP2, EMC3, EMC4, EMC8, EMD, EML1, ENDOG, ENG, ENTPD2, ENY2, EP400, EPB41L3, EPB41L4A,
EPM2A, EPM2AIP1, EPPK1, EPRS1, EPS15L1, ERAL1, ERCC4, ERCC5, ERGIC1, ERH, ERN1, ERO1A, ERRFI1, ESCO1, ESD, ESPN, ESRRB, ETAA1, ETV4, ETV5, EVC, EVL, EVPL, EWSR1, EXOC2,
EXOC4, EXOC5, EXOSC2, EXOSC3, EXOSC6, EXT2, EXTL2, F2, FAHD1, FAIM, FAM174A, FAM234A, FANCA, FAR1, FARP2, FARSA, FASN, FASTK, FASTKD4, FASTKD5, FAU, FBL, FBLN1, FBXL14, FBXL15,
FBXL18, FBXL20, FBXL3, FBXL4, FBXL9P, FBXO25, FBXO3, FBXO30, FBXO31, FBXO34, FBXO38, FBXO4, FBXO41, FBXO42, FBXO45, FBXO6, FBXO7, FBXO8, FBXO9, FBXW2, FBXW4, FBXW5, FBXW8, FCHO2, FECH,
FEM1C, FES, FFAR4, FGF22, FGFBP3, FGFR1OP2, FHOD3, FIP1L1, FIS1, FJX1, FKBP3, FKBP9, FKBPL, FKRP, FLII, FLNB, FLOT2, FMN2, FMR1, FNBP1, FNBP4, FNDC4, FNIP1, FOXH1, FOXJ3,
FOXM1, FOXN2, FOXO1, FPGS, FRMD6, FRS2, FTO, FUBP1, FUBP3, FUCA1, FURIN, FXN, FXR2, FZD5, FZD6, FZR1, G0S2, G3BP1, G6PC3, GAA, GAB1, GABARAPL1, GABBR1, GADD45A, GADD45GIP1,
GAK, GALK1, GALM, GALNT1, GALNT11, GALNT7, GAR1, GAS2L1, GATAD1, GATD1, GBX2, GCA, GCDH, GCLM, GCOM1, GCSH, GDE1, GEMIN2, GEMIN4, GET1, GFOD1, GFOD2, GFPT2, GGA3, GGNBP2,
GIN1, GIPC1, GIT1, GIT2, GKAP1, GLDC, GLG1, GLMN, GLO1, GLRX2, GLRX3, GLRX5, GLT1D1, GLT8D1, GLTP, GLUL, GMDS, GMEB2, GMNN, GMPS, GNA12, GNA13, GNAQ, GNB1, GNG11,
GNL2, GNL3, GNPAT, GNPDA2, GOLGA5, GOLM2, GORASP1, GORASP2, GOSR1, GOSR2, GOT1L1, GPATCH2, GPD1L, GPR107, GPR150, GPR180, GPRC5C, GPS1, GPT2, GPX7, GRAMD1A, GRHL2, GRIN2D, GRK4, GRK6,
GRSF1, GRWD1, GSK3A, GSPT1, GSR, GSTO1, GSTZ1, GTF2A2, GTF2H5, GTF2IRD1, GTF3A, GTF3C3, GTF3C5, GTPBP1, GTPBP2, GTPBP8, GUCY1A2, GXYLT1, H1-1, H1-2, H1-5, H2AC15, H2AC20, H2AC25, H2AX,
H2BC21, H2BC9, H3C11, H3C8, H4C16, H4C4, H6PD, HACD3, HACE1, HARS2, HAT1, HAUS1, HBEGF, HDAC11, HDAC2, HDDC2, HDHD2, HDHD5, HDLBP, HEATR3, HES6, HEXA, HHAT, HIBADH, HIF1A,
HIF3A, HINT1, HIP1R, HIPK1, HMGCLL1, HMGCR, HMGN1, HNRNPA1, HNRNPA2B1, HNRNPA3, HNRNPAB, HNRNPF, HNRNPH1, HNRNPK, HNRNPLL, HNRNPM, HNRNPR, HNRNPU, HNRNPUL1, HOOK1, HOOK2, HP1BP3, HPS6, HR, HS1BP3,
HSD17B12, HSF1, HSF2, HSF5, HSP90AA1, HSP90AB1, HSP90B1, HSPA12B, HSPA13, HSPA14, HSPA4, HSPA5, HSPA8, HSPA9, HSPBAP1, HSPD1, HUNK, IARS1, IARS2, ICAM4, ICE2, IDH3A, IER2, IFNAR1, IFNGR1,
IFRD1, IFT122, IFT52, IFT81, IFT88, IGF2BP1, IGF2BP2, IGF2BP3, IGF2R, IGFBP4, IKBKG, IL17B, IL17D, IL23A, ILF2, ILF3, ILKAP, IMMP2L, IMPA2, IMPDH1, INA, INCENP, ING4, INHBB, INO80,
INPP1, INPP5D, INPP5F, INSIG1, INTS2, INTS6, INTS8, IP6K1, IPMK, IPO7, IQCB1, IQCE, IQGAP2, IRAG2, IRAK1, IRAK2, IREB2, IRF2BP1, IRF3, IRF4, IRF6, ISG20L2, ISY1, ITCH, ITFG1,
ITGA5, ITGB1, ITM2B, ITPK1, ITPKC, ITSN2, IVD, IWS1, JAGN1, JAK1, JMY, JOSD1, JOSD2, JPH4, JUNB, KAT14, KAT2A, KAT6A, KAT7, KCNB1, KCNK1, KCNK7, KCNQ2, KCTD13, KCTD17,
KCTD18, KCTD3, KCTD5, KDELR1, KDM1A, KDM3B, KDM4A, KDM4B, KDM4C, KDM5B, KDSR, KEAP1, KHDRBS1, KHSRP, KIF1B, KIF23, KIF24, KIF5B, KIFC3, KLF15, KLF16, KLF2, KLHDC3, KLHL11, KLHL21,
KLHL22, KLHL23, KLHL24, KLHL25, KLHL26, KLHL27, KLHL34, KLHL42, KLHL8, KLHL9, KMT2B, KMT2C, KPNA2, KPNA3, KPNA4, KPNA6, KPNB1, L1TD1, LAMB2, LAMC2, LAMP1, LANCL2, LAP3, LAPTM4A, LARGE2,
LARP4B, LAT2, LATS2, LDHB, LDLRAD3, LEFTY2, LENG1, LENG8, LENG9, LETM1, LGR4, LIMS1, LIN7C, LLGL1, LLGL2, LMAN1, LMAN2, LMLN, LNPK, LONP1, LONP2, LPCAT1, LPP, LRCH3, LRIG3,
LRP10, LRP5, LRPAP1, LRRC14, LRRC27, LRRC3, LRRC41, LRRC42, LRRC45, LRRC47, LRRFIP2, LSM10, LSM11, LSM3, LSM4, LSM6, LSM7, LSM8, LTB4R2, LTBP1, LTC4S, LUC7L, LY6E, LY6G6D, LYL1,
LYPLA1, LYSMD4, LZTFL1, LZTR1, MACO1, MACROH2A1, MAD2L1, MAF1, MAK16, MALT1, MAN1C1, MAN2C1, MANBA, MANBAL, MANEA, MANF, MANSC1, MAP2K4, MAP2K5, MAP3K2, MAP3K3, MAP4K3, MAP4K5, MAPK6, MAPK8IP3,
MAPKAPK3, MARCKSL1, MARK2, MARS2, MARVELD2, MASP2, MAST2, MAT2B, MAZ, MBD1, MBD3, MBD4, MBTPS2, MCAT, MCFD2, MCL1, MCM3AP, MCM5, MCM6, MCPH1, MCRS1, MCUR1, MDFIC, MDH1, MDK,
MDM2, MDM4, MDN1, ME2, MED15, MED16, MED17, MED19, MED21, MED25, MED26, MED28, MED31, MED4, MEF2A, MEF2D, MESP2, METAP1, METAP2, METTL16, METTL3, METTL4, METTL9, MFNG, MGA,
MGAT2, MGAT3, MGAT5, MGMT, MGRN1, MIB1, MIB2, MIEF2, MIER3, MIS12, MIXL1, MKLN1, MKRN2, MLF2, MLH3, MLLT11, MLYCD, MMD, MMP11, MMP14, MND1, MOB1A, MOB4, MOCOS, MON1A,
MORF4L1, MPDZ, MPG, MPHOSPH9, MPP1, MPPE1, MPV17L, MPZL1, MPZL2, MRAS, MREG, MRPL11, MRPL12, MRPL17, MRPL19, MRPL3, MRPL36, MRPL37, MRPL38, MRPL4, MRPL44, MRPL50, MRPL51, MRPL54, MRPL57,
MRPL58, MRPS15, MRPS18A, MRPS2, MRPS26, MRPS28, MRPS30, MRPS35, MRPS6, MSH3, MSH4, MSH6, MSMO1, MSRB2, MSTO1, MTA1, MTA2, MTA3, MTARC2, MTCH2, MTCP1, MTDH, MTERF3, MTERF4, MTFR1,
MTG1, MTG2, MTHFD1L, MTMR12, MTMR3, MTMR4, MTMR7, MTMR9, MTPAP, MTPN, MTR, MTRF1L, MTX2, MUS81, MYBBP1A, MYBL1, MYBL2, MYO5A, MYOG, MZF1, NAA16, NAA20, NAA30, NAA38, NAB2,
NABP1, NABP2, NACC1, NAE1, NALCN, NAMPT, NANOS1, NAP1L1, NAP1L4, NAPA, NAPB, NAXE, NCAPD3, NCAPH2, NCK1, NCK2, NCKAP1, NCKIPSD, NCOA5, NCOR2, NCS1, NCSTN, NDC1, NDEL1, NDFIP1,
NDOR1, NDUFA10, NDUFA12, NDUFA6, NDUFA8, NDUFAB1, NDUFB10, NDUFB8, NDUFC2, NDUFS2, NDUFS3, NDUFS7, NDUFV2, NECTIN3, NEDD1, NEIL2, NEK4, NEK7, NEK9, NEMF, NENF, NET1, NEURL2, NF2, NFATC3,
NFKBIA, NFKBIL1, NFXL1, NFYA, NFYB, NFYC, NGLY1, NHEJ1, NHLRC1, NHLRC2, NHP2, NIN, NIPA1, NIPA2, NIPAL2, NIPBL, NIPSNAP1, NISCH, NKIRAS2, NLGN2, NLN, NLRX1, NMD3, NME2, NME4,
NMNAT1, NOL11, NOL7, NOLC1, NONO, NOP14, NOP2, NPEPL1, NPEPPS, NPLOC4, NPRL3, NPTN, NR0B2, NR1H3, NR2F6, NRBP1, NRF1, NRIP1, NSD1, NSD2, NSD3, NSMAF, NSMCE3, NSMF, NSRP1,
NT5C2, NT5C3A, NT5C3B, NTAN1, NTN3, NUB1, NUCKS1, NUCLEOLIN, NUDC, NUDCD2, NUDCD3, NUDT16L1, NUDT18, NUDT19, NUDT2, NUDT3, NUDT4, NUDT8, NUMBL, NUP210, NUP214, NUP42, NUP50, NUP54, NUP58,
NUP85, NUP98, NUTF2, NXF1, NXN, OAZ1, OCIAD1, ODF2L, OGDH, OGFR, OLA1, OMA1, OPA1, ORAI3, ORC3, ORC4, ORC6, OSBPL11, OSBPL1A, OSBPL2, OTUB1, OVCA2, OVOL2, OXA1L, OXSM,
P2RX2, P2RY1, P3H3, PABPN1, PACS2, PAFAH1B1, PAFAH1B2, PAICS, PAIP1, PAK2, PAK4, PALB2, PAN3, PANK2, PANK3, PANK4, PAPOLA, PAQR9, PARD6G, PARN, PARP1, PARP16, PARP6, PARVB, PATJ,
PCBD1, PCBD2, PCBP1, PCBP2, PCF11, PCGF3, PCMT1, PCNP, PDAP1, PDCD10, PDCD2, PDCD5, PDCD7, PDCL3, PDHB, PDHX, PDIA3, PDIA4, PDIA6, PDK1, PDLIM1, PDRG1, PDXP, PEBP1, PERP,
PES1, PEX6, PEX7, PFKL, PGAM5, PGAP6, PGM2, PGPEP1, PGS1, PHACTR2, PHB1, PHB2, PHC3, PHF14, PHF20, PHF20L1, PHOSPHO2, PHTF1, PI4K2A, PI4K2B, PI4KB, PIAS1, PICK1, PIGL, PIGP,
PIGU, PIGX, PIK3CB, PIKFYVE, PIM3, PINK1, PIP4K2B, PIP4P1, PIP4P2, PITPNB, PIWIL2, PJA2, PKD1, PKD2, PKDREJ, PKLR, PKN1, PKN2, PKN3, PKP3, PLA2G15, PLAA, PLAGL2, PLCG1, PLEKHB1,
PLEKHM1, PLK4, PLOD3, PLPP1, PLXNB1, PM20D2, PMAIP1, PMF1, PML, PMPCA, PMS1, PMVK, PNN, PNPLA2, PNPLA8, PNPT1, PNRC2, POLDIP2, POLDIP3, POLG, POLG2, POLI, POLN, POLR1D, POLR1G,
POLR2C, POLR3E, POLR3H, POLRMT, POM121, POMT1, POMT2, POP7, PORCN, POU3F1, POU5F1, PPA2, PPAN, PPIA, PPIB, PPID, PPIF, PPM1A, PPM1B, PPM1G, PPME1, PPP1CA, PPP1CB, PPP1R15B, PPP1R16A,
PPP1R3F, PPP2CA, PPP2CB, PPP2R1A, PPP2R1B, PPP2R5A, PPP2R5D, PPP3CB, PPP3R1, PPP4R2, PPP4R3A, PPP4R3B, PPP5C, PPP6C, PPP6R2, PPT2, PRCC, PRDM4, PRDM5, PRDX1, PRDX2, PRDX3, PRDX6, PRELID3A, PRELID3B,
PRKAR1A, PRKAR2A, PRKAR2B, PRKCSH, PRMT1, PRMT6, PRNP, PROS1, PRP4K, PRPF19, PRPF4, PRPF40A, PRPF8, PRPH2, PRR3, PRR7, PSAP, PSAT1, PSD4, PSIP1, PSKH1, PSMA1, PSMA2, PSMA3, PSMA6,
PSMA7, PSMB2, PSMB7, PSMC3, PSMC4, PSMC6, PSMD1, PSMD11, PSMD12, PSMD14, PSMD2, PSMD3, PSMD4, PSMD6, PSMD7, PSMD9, PSME3, PSTK, PTBP2, PTCD3, PTDSS1, PTDSS2, PTEN, PTER, PTGES3,
PTK7, PTMS, PTOV1, PTP4A1, PTPA, PTPMT1, PTPN1, PTPN11, PTPN2, PTPN4, PTPN9, PTTG1IP, PUM1, PUS3, PUS7, PWP1, PXN, PYCR2, PYCR3, PYM1, QPRT, R3HDM1, RAB11B, RAB11FIP5, RAB12,
RAB14, RAB18, RAB1B, RAB22A, RAB24, RAB28, RAB2A, RAB31, RAB34, RAB39B, RAB43, RAB4A, RAB5A, RAB5B, RAB7A, RABAC1, RABEP1, RABGGTA, RAC1, RAC2, RAD1, RAD18, RAD21, RAD23A, RAD23B,
RAD50, RAD51, RAD51D, RAD54L2, RAD9A, RAE1, RAI1, RALBP1, RALGAPA1, RALGDS, RALGPS1, RALGPS2, RALY, RANBP1, RANBP17, RANBP2, RANBP3, RAPGEF1, RAPGEF6, RARS1, RAVER1, RBAK, RBBP4, RBCK1, RBFOX2,
RBKS, RBL1, RBL2, RBM17, RBM18, RBM22, RBM3, RBM39, RBM41, RBM43, RBM6, RBM7, RBP7, RC3H1, RCBTB1, RCBTB2, RCC1, RCCD1, RCN1, RCN2, RDH13, RDH14, RDX, REEP3, REEP5,
RENBP, REPIN1, RETSAT, REV1, REXO1, REXO4, RFESD, RFK, RFT1, RFX7, RFXAP, RGMB, RGS20, RHBDD2, RHBDD3, RHBDF1, RHEB, RHOB, RHOBTB3, RHOT1, RHOT2, RIF1, RLIM, RMI1, RNASEH2C,
RNF10, RNF103, RNF11, RNF138, RNF14, RNF141, RNF146, RNF149, RNF168, RNF17, RNF170, RNF19A, RNF4, RNF41, RNF44, RNF8, RNPEP, RNPS1, ROBO4, ROR2, RP9, RPA2, RPE, RPGR, RPIA,
RPL10A, RPL11, RPL12, RPL13, RPL14, RPL15, RPL18, RPL18A, RPL22, RPL22L1, RPL23, RPL23A, RPL24, RPL26, RPL27, RPL27A, RPL28, RPL29, RPL3, RPL30, RPL32, RPL36, RPL37, RPL6, RPL7,
RPL8, RPLP1, RPLP2, RPN1, RPN2, RPP25, RPRM, RPS11, RPS12, RPS14, RPS15A, RPS16, RPS18, RPS19, RPS2, RPS20, RPS21, RPS23, RPS27, RPS27A, RPS27L, RPS29, RPS3, RPS5, RPS6,
RPS6KA2, RPS6KB1, RPS7, RPSA, RPUSD1, RPUSD2, RRAGB, RRAS2, RRM2B, RRN3, RSBN1, RSL1D1, RSRC1, RTCA, RTL6, RUFY1, RUFY2, RUVBL1, RUVBL2, RWDD1, RXRA, RXYLT1, RYK, S100A10, S100A16,
S100A4, SAC3D1, SACM1L, SAMD10, SAMHD1, SAP30L, SAPCD1, SART3, SBDS, SC5D, SCAF11, SCAF4, SCAMP1, SCAMP2, SCAMP5, SCAND1, SCCPDH, SCHIP1, SCMH1, SCOC, SCRIB, SCRN3, SCYL1, SCYL3, SDAD1,
SDHA, SDHB, SDHD, SEC11A, SEC13, SEC14L4, SEC24A, SEC24B, SEC61A2, SEC62, SEC63, SEH1L, SEL1L, SEM1, SEMA3F, SEMA4D, SEMA5B, SENP1, SENP2, SENP5, SENP6, SEPHS1, SEPHS2, SERBP1, SERF2,
SERINC3, SERPINH1, SESTD1, SET, SETD5, SETD6, SETX, SF1, SF3A1, SF3A2, SF3A3, SF3B1, SF3B2, SF3B3, SF3B4, SFI1, SFPQ, SFRP4, SFRP5, SFSWAP, SFXN2, SGF29, SGPP1, SH3GL1, SH3GL2,
SH3GLB2, SHE, SHOC2, SHPRH, SIAH2, SIDT2, SIGIRR, SIGMAR1, SIK2, SIL1, SIN3B, SIPA1L1, SIRT1, SIRT2, SKIC8, SKP1, SKP2, SLAIN1, SLC11A2, SLC12A2, SLC15A4, SLC16A11, SLC16A3, SLC18A1, SLC19A1,
SLC23A2, SLC25A10, SLC25A11, SLC25A15, SLC25A21, SLC25A25, SLC25A28, SLC25A3, SLC25A30, SLC25A32, SLC25A33, SLC25A36, SLC25A39, SLC25A4, SLC25A42, SLC25A46, SLC25A5, SLC26A2, SLC27A2, SLC27A3, SLC27A4, SLC29A3, SLC30A1, SLC30A10, SLC30A5,
SLC30A9, SLC35A1, SLC35B2, SLC35B4, SLC35C1, SLC35G3, SLC39A4, SLC39A7, SLC3A2, SLC49A4, SLC4A7, SLC71A1, SLC71A2, SLC9A8, SLTM, SMAD1, SMAD4, SMAD5, SMARCB1, SMARCC2, SMARCD3, SMARCE1, SMC1B, SMC5, SMC6,
SMG5, SMG6, SMNDC1, SMO, SMOX, SMPD1, SMPD4, SMU1, SMYD2, SMYD5, SNAI3, SNAPC2, SNAPIN, SNRNP70, SNRPA, SNRPA1, SNRPB, SNRPD1, SNRPE, SNX1, SNX13, SNX14, SNX17, SNX18, SNX2,
SNX24, SNX27, SNX3, SNX4, SOCS3, SOCS6, SOD1, SOD2, SOHLH2, SON, SOS1, SOX18, SOX30, SP2, SPACA1, SPAG4, SPAG7, SPART, SPAST, SPATA1, SPATA2, SPATA22, SPATA6, SPEG, SPG7,
SPINT2, SPO11, SPRY1, SPRYD3, SQSTM1, SRC, SRD5A3, SREBF1, SRF, SRP19, SRP68, SRP9, SRPK1, SRPRB, SRRM1, SRRM2, SRSF1, SRSF10, SRSF11, SRSF2, SRSF3, SRSF6, SRSF7, SRXN1, SS18,
SSB, SSNA1, SSPN, SSR1, SSR3, SSU72, ST13, ST14, ST3GAL4, ST3GAL5, ST6GALNAC2, ST6GALNAC6, ST7L, STAM2, STARD3NL, STARD7, STAT3, STC2, STEAP2, STIL, STIP1, STK16, STK25, STK3, STK31,
STK38L, STMN3, STRADB, STRN4, STUB1, STX12, STX17, STX18, STX3, STXBP4, SUB1, SUCLA2, SUCLG2, SUFU, SUGP2, SULF2, SUMF1, SUMO3, SUN1, SUPT16H, SUPT5H, SUPT6H, SUPV3L1, SURF4, SUV39H2,
SWAP70, SYCE2, SYCP1, SYCP3, SYF2, SYN2, SYNDIG1L, SYNGR1, SYNGR2, SYPL1, SYT14, SYT9, TACC1, TACC3, TADA2A, TAF12, TAF15, TAF1D, TAF5, TAF8, TAGLN3, TAL1, TAMALIN, TANGO6, TAOK1,
TARBP2, TARDBP, TARS3, TAX1BP1, TBC1D10A, TBC1D12, TBC1D14, TBC1D20, TBC1D5, TBC1D9, TBC1D9B, TBCA, TBCEL, TBK1, TBL1XR1, TBX3, TCEA1, TCEAL8, TCERG1, TCF12, TCF15, TCL1A, TCP1, TCP11L1, TCTA,
TCTN1, TDP2, TDRD3, TEAD1, TEAD2, TEAD3, TEAD4, TECR, TEF, TENT2, TERB1, TERF1, TERF2, TESMIN, TEX10, TEX12, TEX261, TEX264, TFAM, TFG, TFRC, THAP1, THAP11, THAP12, THAP3,
THAP4, THAP7, THNSL1, THNSL2, THOC3, THOC7, THRAP3, THTPA, THUMPD1, TIA1, TIGD2, TIGD5, TIMM13, TIMM44, TIMM9, TIPIN, TIPRL, TJAP1, TJP1, TK1, TKT, TLE5, TLK1, TLN1, TLNRD1,
TM2D1, TM2D2, TM7SF3, TM9SF2, TM9SF4, TMBIM1, TMC4, TMC6, TMCO4, TMED1, TMED10, TMED2, TMED3, TMED5, TMED8, TMEM106C, TMEM115, TMEM117, TMEM121, TMEM127, TMEM134, TMEM135, TMEM147, TMEM14A, TMEM165,
TMEM168, TMEM17, TMEM183A, TMEM185B, TMEM33, TMEM38B, TMEM41A, TMEM45A, TMEM50B, TMEM60, TMEM64, TMEM70, TMEM80, TMEM87B, TMEM9, TMF1, TMOD3, TMX4, TNFSF12-TNFSF13, TNIP2, TNKS, TNPO2, TNRC6A, TNRC6B, TNS2,
TNS3, TOB1, TOB2, TOE1, TOM1, TOMM20, TOP2A, TOP2B, TOPBP1, TOPORS, TOR1A, TOR1AIP1, TOR1AIP2, TOR2A, TOR3A, TPD52L2, TPI1, TPM4, TPP2, TPR, TPRA1, TPRKB, TPST2, TPT1, TRA2A,
TRA2B, TRAF7, TRAFD1, TRAM1, TRAM1L1, TRAP1, TRAPPC3, TRAPPC4, TRAPPC6A, TRAPPC6B, TRDMT1, TREX1, TRIM25, TRIM26, TRIM27, TRIM28, TRIM33, TRIM35, TRIM39, TRIM41, TRIM44, TRIM52, TRIM65, TRIM7, TRIM72,
TRIM8, TRIP13, TRIT1, TRMT1, TRMT10C, TRMT11, TRMT5, TRMU, TRNAU1AP, TRNT1, TRPC1, TRPC4AP, TSC2, TSC22D4, TSEN54, TSG101, TSKU, TSPAN13, TSPAN15, TSPAN17, TSPAN3, TSPAN32, TSPYL1, TSR2, TSSK6,
TST, TTC14, TTC21B, TTC32, TTC33, TTC8, TTC9C, TTF2, TTLL12, TTLL9, TTPA, TTYH2, TTYH3, TUBB6, TUBGCP5, TULP2, TUT7, TVP23B, TWSG1, TXN2, TXNDC11, TXNDC5, TXNL1, TXNL4A, TXNRD1,
TYRO3, U2AF1, UAP1, UBA3, UBA52, UBAC1, UBAP2, UBAP2L, UBB, UBE2A, UBE2B, UBE2D1, UBE2D3, UBE2G1, UBE2I, UBE2J1, UBE2L3, UBE2M, UBE2N, UBE2O, UBE2S, UBE2Z, UBE3A, UBE3C, UBFD1,
UBIAD1, UBL3, UBR2, UBXN11, UBXN2A, UBXN4, UCKL1, UGDH, UHMK1, UIMC1, ULK1, UNC119, UNC50, UNK, UPF1, UPRT, UQCRC1, UQCRC2, UQCRFS1, UQCRQ, UROS, USF2, USO1, USP10, USP13,
USP14, USP19, USP22, USP28, USP3, USP4, USP40, USP45, USP46, USP47, USP48, USP5, USP53, USP7, USP8, USP9X, UTP11, UTP18, UTP3, UXS1, VAMP3, VAMP8, VANGL1, VANGL2, VAPA,
VARS1, VASH2, VAV1, VBP1, VCP, VDAC1, VILL, VPS11, VPS26A, VPS35, VPS36, VPS37A, VPS37B, VPS37C, VPS4A, VPS4B, VPS54, VRK1, VRK2, VSIG2, WASF3, WASHC3, WASL, WBP11, WBP4,
WDFY1, WDFY3, WDR3, WDR36, WDR37, WDR41, WDR5, WDR75, WDSUB1, WEE1, WHAMM, WRN, WRNIP1, WTAP, WTIP, WWP1, XK, XPA, XPO5, XPO7, XPOT, XRCC1, XRCC6, XRN1, XRN2,
YAF2, YARS2, YBX3, YIPF4, YOD1, YRDC, YTHDF1, YTHDF3, YWHAB, ZBED4, ZBTB1, ZBTB2, ZBTB24, ZBTB26, ZBTB39, ZBTB40, ZBTB41, ZBTB43, ZBTB44, ZBTB7A, ZC3H11A, ZC3H14, ZC3HAV1, ZCCHC3, ZCCHC7,
ZCCHC9, ZCRB1, ZCWPW1, ZDHHC13, ZDHHC16, ZDHHC17, ZDHHC20, ZDHHC3, ZDHHC4, ZDHHC5, ZFAND2A, ZFAND4, ZFAND5, ZFAND6, ZFHX3, ZFP1, ZFP2, ZFP28, ZFP3, ZFP62, ZFP64, ZFX, ZFYVE16, ZFYVE19, ZGPAT,
ZHX1, ZIC5, ZKSCAN1, ZKSCAN2, ZKSCAN3, ZMAT3, ZMYM1, ZMYND11, ZMYND12, ZMYND19, ZNF106, ZNF112, ZNF280B, ZNF638, ZNHIT1, ZNHIT2, ZNRF2, ZNRF3, ZPBP, ZRANB2, ZRSR2P1, ZSCAN22, ZSWIM3, ZSWIM4, ZWILCH,
ZXDC, ZYG11B, ZZZ3

Experiment (factor, PMID, method, cell type, species): ZFX 18555785 CHIPSEQ MESC MOUSE
